Gene list: Alzheimer's Disease
Species: Homo sapiens
Database: Enrichr library DisGeNET
Set type: genes associated with a disease
Resource: https://www.disgenet.org

Genes (1980):
SEPTIN1, SEPTIN2, A2M, AAAS, AAVS1, ABCA1, ABCA2, ABCA4, ABCA7, ABCB1, ABCB6, ABCC1, ABCC2, ABCC4, ABCC9, ABCG1, ABCG2, ABCG4, ABI3, ABL1, ABO, ACADVL, ACAN, ACAP1, ACAT1,
ACE, ACHE, ACKR2, ACO1, ACO2, ACSL6, ACTB, AD10, AD11, AD12, AD14, AD5, AD6, ADAM10, ADAM17, ADAM9, ADAMTS2, ADAP1, ADARB1, ADCY2, ADCYAP1, ADD3, ADI1, ADM, ADNP,
ADORA2A, ADRA2A, ADRB1, ADRB2, AFF1, AGER, AGPS, AGRN, AGT, AGTR1, AGTR2, AHR, AHSA1, AHSG, AICDA, AIF1, AIMP2, AKAP9, AKR1A1, AKR1C2, AKR1C4, AKT1, ALB, ALDH1A2, ALDH2,
ALOX12, ALOX15, ALOX5, ALS2, AMD1, AMD1P2, AMFR, AMIGO1, AMIGO2, AMPH, ANG, ANGPT2, ANK1, ANK3, ANKK1, ANKRD55, ANKS1B, ANO4, ANP32A, ANXA1, ANXA5, ANXA6, AOC2, AOC3, AP2A2,
APBA1, APBA2, APBA3, APBB1, APBB2, APC, APC2, APCS, APEH, APH1A, APH1B, APLP1, APLP2, APOA1, APOA2, APOA4, APOA5, APOB, APOC1, APOC2, APOC3, APOD, APOE, APOM, APP,
APPL1, APRT, AQP1, AQP4, AR, ARC, ARG2, ARHGAP20, ARHGAP24, ARHGEF15, ARHGEF5, ARHGEF7, ARL17B, ARMS2, ARPP19, ARR3, ARRB2, ARTN, ASCC1, ASS1P1, ASTN2, ATCAY, ATF2, ATF4, ATF7IP,
ATG4C, ATM, ATN1, ATP12A, ATP4A, ATP5F1A, ATP5MC1, ATP5MC2, ATP5PD, ATP5PF, ATP7A, ATP7B, ATP9B, ATXN1, ATXN2, ATXN3, AVP, AZIN2, AZU1, BACE1, BACE1-AS, BACE2, BACH1, BAG1, BAG3,
BAP1, BAX, BCAM, BCAN, BCAS3, BCHE, BCL2, BCL2L11, BCL2L2, BCL3, BCS1L, BCYRN1, BDKRB2, BDNF, BECN1, BEST1, BID, BIN1, BIN2, BIRC3, BIRC5, BLM, BLMH, BLVRA, BMAL1,
BMP4, BMP6, BMPER, BPTF, BRCA1, BRCA2, BRI3, BRS3, BRSK1, BRSK2, BSG, BST1, BTNL2, BZW2, C1D, C1orf52, C1QL1, C2, C20orf181, C20orf203, C3, C3AR1, C4A, C4B, C4B_2,
C5, C5AR1, C9, C9orf72, CA2, CACNA1G, CADPS2, CALB1, CALB2, CALCA, CALCOCO2, CALCR, CALHM1, CALM1, CALM2, CALM3, CALML5, CALR, CAMK1D, CAMK2A, CAMK4, CAPG, CAPN1, CAPN2, CARD8,
CARTPT, CASP1, CASP12, CASP3, CASP4, CASP6, CASP7, CASP8, CASP9, CASR, CASS4, CAST, CASZ1, CAT, CAV1, CBFA2T2, CBLN4, CBS, CCDC83, CCK, CCL11, CCL19, CCL2, CCL21, CCL26,
CCL3, CCL5, CCL8, CCN2, CCNC, CCND1, CCR2, CCR5, CCR6, CCRL2, CD14, CD177, CD200, CD200R1, CD2AP, CD320, CD33, CD34, CD36, CD38, CD40, CD40LG, CD44, CD46, CD47,
CD53, CD59, CD5L, CD68, CD69, CD74, CD80, CD83, CD86, CD8A, CDA, CDC25B, CDC42, CDC42SE2, CDCA5, CDH1, CDH2, CDK1, CDK18, CDK4, CDK5, CDK5R1, CDK5R2, CDK9, CDKAL1,
CDKN1A, CDKN1B, CDKN2A, CDKN2B-AS1, CDR1, CDR3, CEACAM5, CEBPB, CEBPD, CECR, CELF1, CELF2, CERT1, CES1, CETN1, CETP, CFAP410, CFB, CFC1, CFDP1, CFH, CFL2, CFTR, CH25H, CHAF1B,
CHAT, CHCHD10, CHEK1, CHEK2, CHGA, CHGB, CHI3L1, CHL1, CHM, CHMP2B, CHRFAM7A, CHRM1, CHRM2, CHRNA3, CHRNA4, CHRNA7, CHRNB2, CIB1, CISH, CIZ1, CKB, CLCF1, CLCN3, CLDN1, CLDN17,
CLDN5, CLEC16A, CLK1, CLK2, CLMN, CLOCK, CLPTM1, CLU, CLUH, CMKLR1, CNP, CNR1, CNR2, CNTF, CNTN5, CNTN6, COASY, COG5, COL11A2, COL18A1, COL25A1, COL3A1, COMT, COX10, COX15,
COX5A, COX8A, CP, CP20, CPB1, CPE, CPLX1, CPLX2, CPN1, CPOX, CPQ, CR1, CRADD, CREB1, CREBBP, CRH, CRHR1, CRK, CRMP1, CRP, CRTC1, CRYAB, CRYL1, CSF1, CSF1R,
CSF2, CSF3, CSMD1, CSNK1D, CSNK2A1, CST12P, CST3, CST5, CST6, CTDSP2, CTF1, CTNNA2, CTNNA3, CTNNB1, CTNNBL1, CTNND2, CTSB, CTSD, CTSK, CTSS, CTSZ, CTTN, CUX1, CX3CL1, CX3CR1,
CXADR, CXADRP1, CXCL1, CXCL12, CXCL8, CXCR2, CXCR4, CYBB, CYP11B1, CYP11B2, CYP17A1, CYP19A1, CYP1A2, CYP27A1, CYP2B6, CYP2C19, CYP2C9, CYP2D6, CYP3A4, CYP46A1, CYP7B1, DAB1, DAOA-AS1, DAPK1, DAPK2,
DAXX, DBA2, DBH, DBN1, DCHS2, DCN, DCP1B, DCTN4, DCTN5, DCTN6, DCX, DDAH1, DDIT3, DDIT4, DDR1, DDX39A, DDX39B, DDX46, DECR1, DENR, DHCR24, DHX16, DHX40, DIO1, DIO2,
DISC1, DKK1, DLD, DLG1, DLG3, DLG4, DLL1, DLST, DMD, DMRT1, DMXL1, DNAJC5, DNM1, DNM1L, DNM2, DNMBP, DNMT1, DOCK2, DPP4, DPPA2, DPYSL2, DPYSL3, DRD1, DRD2, DRD3,
DRD4, DSG1, DSG2, DST, DSTN, DUSP22, DUSP6, DVL1, DYRK1A, DYSF, E2F1, EBF3, EBP, EBPL, ECE1, ECE2, ECHDC3, ECSIT, EDEM2, EDN1, EEF1A2, EEF2, EEF2K, EFHD2, EGF,
EGFR, EGR1, EGR2, EHMT1, EID1, EIF2AK2, EIF2AK3, EIF2AK4, EIF2S1, EIF2S2, EIF2S3, EIF4A1, EIF4A2, EIF4E, EIF4EBP1, EIF4G2, ELANE, ELAVL2, ELAVL4, ELK3, EMP1, ENO1, ENO2, ENPEP, ENPP2,
EOMES, EP300, EPC2, EPHA1, EPHA1-AS1, EPHA4, EPHB1, EPHB2, EPO, EPOR, ERBB2, ERBB4, ERG, ERVW-1, ESCO1, ESR1, ESR2, ETS2, EXOC3L2, EXOC4, EZH2, F11, F13A1, F13B, F2,
F2R, F2RL1, F2RL3, F7, FAAH, FABP3, FAF1, FANCD2, FANCG, FARP1, FAS, FAS-AS1, FASLG, FASN, FAT1, FATE1, FBXL2, FBXL7, FBXO2, FBXO7, FBXW7, FCGR3A, FCGR3B, FCN2, FDPS,
FERMT2, FES, FGF1, FGF14, FGF2, FGFR3, FHL2, FIS1, FKBP1A, FKBP4, FKBP5, FKBP6, FLG, FLNA, FLNB, FLOT1, FLT4, FMN2, FMR1, FN1, FNIP1, FOCAD, FOLH1, FOS, FOSB,
FOXA1, FOXA2, FOXM1, FOXO1, FOXO3, FOXQ1, FPR2, FRK, FRMD4A, FRMD6, FSHR, FSIP1, FTMT, FTO, FXN, FXYD6, FYN, FZD4, FZD5, GAB2, GABBR1, GABPA, GABRG3, GAD1, GADD45A,
GADD45GIP1, GAL, GAL3ST1, GAP43, GAPDH, GAPDHS, GART, GATA1, GBA1, GCG, GCHFR, GDE1, GDF11, GDF15, GDNF, GDNF-AS1, GEMIN4, GFAP, GFER, GFRA1, GFRA3, GFRA4, GGA1, GGA3, GGT1,
GGT2P, GGTLC3, GGTLC4P, GGTLC5P, GH1, GHRL, GIP, GJA1, GJA8, GLB1, GLI1, GLIS3, GLO1, GLP1R, GLUL, GMFB, GMNC, GNAI1, GNB3, GNE, GOLGA2, GOLGA6L2, GOLM1, GORASP1, GPBAR1,
GPC1, GPC6, GPHN, GPI, GPNMB, GPR151, GPR166P, GPRASP3, GPRC6A, GPT, GRAMD4, GRAP2, GRB2, GREM2, GRHL3, GRIA1, GRIA2, GRIA3, GRIK4, GRIN1, GRIN2A, GRIN2B, GRIN3A, GRIN3B, GRIP1,
GRK2, GRK5, GRM2, GRM5, GRN, GSAP, GSK3B, GSM1, GSN, GSR, GSTK1, GSTM1, GSTM3, GSTO1, GSTO2, GSTP1, GSTT1, GTF2H1, GTPBP4, GYPA, GYPB, GYPE, GZMB, HADH, HAGH,
HAP1, HARS1, HBG2, HCAR3, HCLS1, HCN1, HCRT, HCRTR2, HDAC1, HDAC2, HDAC3, HDAC4, HDAC6, HDAC9, HDC, HECW2, HFE, HGF, HGS, HHAT, HHEX, HIF1A, HIP1, HK1, HLA-A,
HLA-B, HLA-DRA, HLA-DRB1, HLA-DRB4, HLA-DRB5, HLA-G, HM13, HMGA1, HMGB1, HMGCR, HMGCS2, HMOX1, HMOX2, HNF4A, HNRNPA1, HNRNPA1P10, HNRNPA2B1, HOMER1, HOMER2, HOOK1, HOOK2, HOOK3, HP, HPCA, HPGDS,
HPS1, HPSE, HRES1, HRH3, HS3ST1, HSD11B1, HSD17B1, HSD17B10, HSD17B4, HSD17B6, HSD17B7, HSF1, HSP90AA1, HSP90B2P, HSPA14, HSPA1A, HSPA1B, HSPA4, HSPA5, HSPA8, HSPA9, HSPB1, HSPB2, HSPB3, HSPB6,
HSPB8, HSPD1, HSPG2, HSPH1, HTR1A, HTR2A, HTR2C, HTR4, HTR6, HTRA1, HTRA2, HTT, IAPP, ICAM1, IDE, IDO1, IDUA, IFI27, IFIT3, IFNA1, IFNA13, IFNB1, IFNG, IFNL3, IGF1,
IGF1R, IGF2, IGF2R, IGFALS, IGFBP1, IGFBP3, IGFBP5, IGFBP7, IGL, IKBKB, IL10, IL12A, IL12B, IL13, IL17A, IL17D, IL18, IL18BP, IL19, IL1A, IL1B, IL1R1, IL1RAP, IL1RN, IL2,
IL22, IL23R, IL27RA, IL2RB, IL33, IL33R, IL4, IL6, IL6R, IL6ST, IL9, IL9R, ILK, ING1, INPP5D, INPPL1, INS, INS-IGF2, INSR, IRAK4, IREB2, IRF6, IRF7, IRF9, IRS1,
IRS2, IRS4, ITGAM, ITGAV, ITGAX, ITGB1, ITGB3, ITM2B, ITPR1, ITPR2, ITPR3, ITSN1, JAK2, JAM2, JUN, JUNB, JUND, KALRN, KAT5, KCNA3, KCNB1, KCNC4, KCNE3, KCNIP3, KCNMA1,
KCNMB2, KCNN2, KCNQ1, KCTD2, KEAP1, KHDRBS1, KHDRBS2, KHSRP, KIAA1217, KIDINS220, KIF11, KIF6, KL, KLC1, KLK3, KLK4, KLK6, KLRC1, KNG1, KRT14, LAMA1, LAMC1, LAMC2, LAMC3, LAMP1,
LAMP2, LBP, LBX1, LCMT1, LCN2, LDHA, LDLR, LEP, LGR6, LHCGR, LIF, LIFR, LILRB2, LIMS1, LIN28A, LINC00972, LINC01567, LINC01725, LINC02210-CRHR1, LIPA, LIPC, LMF2, LMNA, LMNB1, LMO3,
LMO4, LNPEP, LOC102724560, LOC107987479, LOC643387, LOC646506, LOX, LOXL1, LPA, LPAL2, LPAR3, LPL, LRAT, LRP1, LRP10, LRP1B, LRP2, LRP6, LRP8, LRPAP1, LRPPRC, LRRC15, LRRC4, LRRK2, LRRTM3,
LSM2, LTBP2, LUZP2, LYZ, MADD, MAK16, MAOA, MAOB, MAP1A, MAP1B, MAP1LC3A, MAP1LC3B, MAP2, MAP2K1, MAP2K2, MAP2K4, MAP3K12, MAPK1, MAPK10, MAPK14, MAPK3, MAPK8, MAPK8IP1, MAPKAPK2, MAPKAPK5,
MAPT, MARCKS, MARK1, MARK2, MASP1, MAT1A, MAT2A, MAZ, MBL2, MBL3P, MBP, MCIDAS, MCOLN1, MDK, MDM2, MED12, MED23, MEF2A, MEF2C, MEF2C-AS1, MEF2D, MEFV, MEGF10, MEIKIN, MELTF,
MEOX2, MET, METAP2, MFGE8, MFN2, MGARP, MGAT3, MGLL, MICE, MIF, MIR100, MIR107, MIR1185-1, MIR132, MIR137, MIR144, MIR146A, MIR155, MIR15A, MIR188, MIR195, MIR19B1, MIR200B, MIR206, MIR20A,
MIR212, MIR214, MIR219A1, MIR22, MIR222, MIR23B, MIR26B, MIR296, MIR29A, MIR29B1, MIR29B2, MIR29C, MIR30E, MIR339, MIR342, MIR375, MIR424, MIR4504, MIR451A, MIR455, MIR485, MIR545, MIR590, MIR603, MIR616,
MIR937, MIRLET7D, MLLT3, MME, MMEL1, MMP1, MMP14, MMP2, MMP24, MMP3, MMP9, MMUT, MNAT1, MOAP1, MOBP, MOG, MOGAT3, MOK, MPEG1, MPHOSPH6, MPI, MPO, MPZ, MRE11, MRGPRX1,
MRGPRX3, MRGPRX4, MS4A1, MS4A2, MS4A3, MS4A4A, MS4A4E, MS4A6A, MS4A6E, MSC, MSD, MSI1, MSRA, MT-CO1, MT-CO2, MT-CO3, MT-ND1, MT-ND4, MT2A, MT3, MTG1, MTHFD1, MTHFD1L, MTHFR, MTNR1A,
MTOR, MTR, MTRNR2L12, MTRR, MVP, MX1, MYC, MYCL, MYD88, MYH6, MYO16, MYO18A, MYO5C, MYO6, MYOCD, MZB1, MZF1, NAAA, NACA, NAE1, NANOG, NANOS3, NAT2, NAT8, NAT8B,
NAV2, NAV3, NBEAL1, NCAM2, NCAPD2, NCAPH2, NCF1, NCOA6, NCS1, NCSTN, NDRG2, NDUFA5, NDUFA6, NDUFAF6, NDUFB8, NECTIN2, NEDD9, NEFH, NEFL, NEFM, NES, NETO1, NEU1, NEUROD6, NFATC2,
NFATC4, NFE2L2, NFIA, NFIB, NFIC, NFIX, NFKB1, NGB, NGF, NGFR, NINJ2, NKAIN2, NKPD1, NLGN1, NLRC4, NLRP1, NLRP3, NME1, NME2, NME8, NMNAT2, NOC3L, NOG, NOP53, NOS1,
NOS2, NOS3, NOTCH1, NOTCH3, NOTCH4, NPC1, NPC2, NPEPPS, NPHP1, NPPA, NPS, NPTX1, NPTXR, NPY, NQO1, NQO2, NR1H2, NR1H3, NR1I2, NR1I3, NR3C1, NR3C2, NR4A2, NR4A3, NRDC,
NRG1, NRG3, NRGN, NRN1, NT5C1A, NTF3, NTN1, NTN4, NTRK1, NTRK2, NTS, NTSR1, NTSR2, NUBP1, NUDT11, NUMB, NUP160, NUP214, NUP62, NUP98, NXF1, OCIAD2, ODC1, OGA, OGDH,
OGG1, OGT, OLFM1, OLR1, OMP, OPN1LW, OPRD1, OPTN, OSBPL6, OSCAR, OSM, OSTN, OTC, OXA1L, OXER1, OXT, P2RX7, P2RY1, P2RY2, P2RY4, P2RY6, P4HB, PABPC4, PABPN1, PADI4,
PAG1, PAK1, PALM2AKAP2, PANK2, PARK16, PARP1, PARVB, PAWR, PAX6, PAXIP1, PC, PCA3, PCBP4, PCDH11X, PCK1, PCNA, PCP4, PCSK1N, PDCD4, PDE4A, PDE5A, PDE7A, PDE7B, PDE8B, PDGFB,
PDGFRB, PDIK1L, PDK1, PDP1, PDSS2, PDYN, PEBP1, PECAM1, PENK, PER1, PER2, PER3, PFKFB3, PGR-AS1, PGRMC1, PHB2, PHF1, PHF13, PHYHD1, PICALM, PIK3C3, PIK3CA, PIK3CB, PIK3CD, PIK3CG,
PIK3R3, PIN1, PINK1, PITRM1, PKLR, PKP4, PLA2G1B, PLA2G2A, PLA2G3, PLA2G4A, PLA2G6, PLA2G7, PLAAT1, PLAT, PLAU, PLAUR, PLB1, PLCB1, PLCG2, PLCL1, PLD1, PLD2, PLD3, PLEK, PLG,
PLK1, PLK2, PLPP4, PLTP, PLXNA3, PLXNA4, PML, PMM2, PNO1, PNP, POLB, POLD1, POLDIP2, POLE3, POLG, POMC, PON1, PON2, PON3, POTEF, POU2F1, POU3F4, POU5F1, PPARA, PPARD,
PPARG, PPARGC1A, PPIA, PPIB, PPID, PPIF, PPIG, PPIL2, PPP1CA, PPP1R10, PPP1R15A, PPP1R1A, PPP1R1B, PPP1R37, PPP1R3B, PPP1R9B, PPP2CA, PPP2R2B, PPP3CA, PPP3R1, PPT1, PPY, PRB1, PRDX1, PRDX2,
PRDX3, PRDX6, PRKAA1, PRKAA2, PRKAB1, PRKACA, PRKACB, PRKAR1A, PRKAR1B, PRKCB, PRKCE, PRKN, PRKRA, PRL, PRMT5, PRND, PRNP, PROM1, PROM2, PROS2P, PRPF31, PRPF6, PRRC2C, PRRT2, PRRX1,
PRRX2, PRSS21, PRSS3, PSCA, PSD, PSEN1, PSEN2, PSENEN, PSIP1, PSMB6, PSMB9, PSMD2, PSMD9, PTBP1, PTBP2, PTCD2, PTCH1, PTCRA, PTEN, PTGDR, PTGDS, PTGER1, PTGER2, PTGER3, PTGER4,
PTGES, PTGES2, PTGES3, PTGS1, PTGS2, PTK2B, PTPA, PTPN1, PTPN5, PTPRA, PTPRC, PTPRG, PURA, PVALB, PWAR1, PWAR4, PYCARD, PYY, PZP, QPCT, QRFP, QRFPR, RAB11A, RAB11B, RAB38,
RAB3A, RAB4A, RAB5A, RAB6A, RAB7A, RAB7B, RAC1, RACK1, RAD23B, RAF1, RAMP2, RAN, RANBP9, RAPGEF3, RAPGEF6, RB1, RBBP6, RBFOX3, RBM45, RBMS3, RBP4, RCAN1, RCOR1, REEP5, REG1A,
RELA, RELN, REN, RENBP, REST, RET, RFC1, RGS2, RGS4, RHD, RHOA, RIMS2, RIN3, RIPK1, RMDN1, RMDN2, RMDN3, RND1, RNF112, RNF146, RNF19A, RNR2, ROCK1, ROCK2, ROS1,
RPL13, RPS23, RPS27, RPS3A, RPS6, RPS6KB1, RPS6KB2, RPSA, RRAS, RTN3, RTN4, RTN4R, RUMY2, RUNX1T1, RXRA, RYR2, RYR3, S100A1, S100A12, S100A6, S100A8, S100A9, S100B, SAMD9, SBNO1,
SBNO2, SCD, SCD5, SCFV, SCG3, SCIMP, SCP2, SDC2, SDCBP2, SDF4, SDS, SEC14L2, SEL1L, SEMA6A, SERPINA1, SERPINA13P, SERPINA3, SERPINC1, SERPINE1, SERPINE2, SERPINF1, SERPINF2, SERPING1, SERPINI1, SET,
SEZ6L2, SFPQ, SGCA, SGSH, SGSM3, SH2B3, SH3BP5, SH3GL2, SH3RF1, SHANK1, SHANK2, SHANK3, SHBG, SIGLEC7, SIGMAR1, SIL1, SIM2, SIMC1, SIRT1, SIRT2, SIRT3, SIRT5, SIT1, SKAP1-AS2, SKIL,
SLC11A2, SLC12A2-DT, SLC14A2, SLC16A7, SLC17A7, SLC18A1, SLC18A2, SLC19A3, SLC1A1, SLC1A2, SLC1A3, SLC24A4, SLC25A20, SLC25A27, SLC25A38, SLC25A4, SLC26A7, SLC2A1, SLC2A14, SLC2A3, SLC2A4, SLC2A8, SLC2A9, SLC30A1, SLC30A10,
SLC30A3, SLC30A4, SLC30A6, SLC31A1, SLC32A1, SLC33A1, SLC35A1, SLC35A2, SLC40A1, SLC4A8, SLC52A2, SLC6A2, SLC6A3, SLC6A4, SLC7A11, SLC7A9, SLC8A1, SLC8A1-AS1, SLC8A3, SLC9A6, SLCO6A1, SLIT2, SLIT3, SMAD2, SMPD1,
SMPD2, SMUG1, SNAP25, SNAP91, SNCA, SNCAIP, SNCB, SNCG, SNORD118, SNX12, SOAT1, SOCS1, SOCS2, SOCS3, SOCS4, SOCS6, SOCS7, SOD1, SOD2, SORCS1, SORCS2, SORCS3, SORL1, SORT1, SOS2,
SOX2, SP1, SP4, SP6, SPAG11A, SPAG11B, SPAG9, SPAST, SPECC1, SPEN, SPG7, SPON1, SPPL2A, SPPL2B, SPTBN1, SQSTM1, SRA1, SREBF2, SREK1, SREK1IP1, SRF, SRPK2, SRR, SRRM2, SRSF2,
SRSF3, SRSF5, SST, SSTR2, ST18, ST2, ST6GAL1, ST8SIA1, STAT1, STAT3, STC1, STH, STIM2, STIP1, STK16, STK32B, STMN1, STMN2, STS, STUB1, STX8, STXBP1, SUCLA2, SUCLG2, SULT2A1,
SUMO1, SV2A, SYBU, SYCP2, SYN1, SYN2, SYNE1, SYNJ1, SYNM, SYP, SYPL2, SYT1, SYVN1, TACR2, TACR3, TANK, TAOK2, TAP2, TAPBPL, TARDBP, TAS2R62P, TAS2R64P, TAT, TBC1D8, TBP,
TCL1B, TDO2, TERT, TET1, TF, TFAM, TFCP2, TFDP1, TFEB, TFF1, TFF3, TFPI2, TFRC, TGFB1, TGFB2, TGFB3, TGFBR2, TGM1, TGM2, TGM6, TH, THAS, THBS4, THOP1, THRA,
THY1, TIA1, TICAM2, TIMP1, TIMP2, TIMP3, TIMP4, TIPARP, TLE1, TLR2, TLR4, TLR9, TMED10, TMED7, TMED7-TICAM2, TMED9, TMEFF2, TMEM106B, TMEM11, TMEM176B, TNF, TNFAIP1, TNFRSF1A, TNFRSF1B, TNFRSF21,
TNFSF10, TNK1, TNMD, TNNI3, TNRC6A, TOMM40, TP53, TP53BP2, TP63, TP73, TPH1, TPH2, TPI1, TPP1, TPPP, TPT1, TRA2B, TRADD, TRAF2, TRBV20OR9-2, TREM1, TREM2, TREML1, TREML2, TRIM13,
TRIP4, TRPC4AP, TRPC6, TRPM2, TRPV4, TSC2, TSHR, TSHZ1, TSPAN7, TSPO, TSPOAP1-AS1, TSPY1, TSPY10, TSPY3, TSPY4, TTBK1, TTK, TTPA, TTR, TUBA1B, TWIST1, TXNRD1, TYK2, TYRO3, TYROBP,
TYRP1, UBASH3B, UBB, UBE2K, UBE2S, UBE3A, UBQLN1, UBR4, UBR5, UBXN4, UCHL1, UGCG, UGT1A, UNC5C, UNG, UPK3B, UQCRC1, USF1, USF2, USO1, USP39, USP9X, UTP11, UTRN, UTS2R,
VAMP1, VAT1L, VCAM1, VCAN, VCP, VDAC1, VDR, VEGFA, VIM, VIP, VLDLR, VN1R17P, VPS26A, VPS35, VSNL1, VWF, WARS1, WARS2, WAS, WASF1, WASHC4, WDHD1, WDR45, WEE1, WNK1,
WNT1, WNT2B, WNT3A, WNT5A, WT1, WWC1, WWOX, XBP1, XBP1P1, XIAP, XK, XPNPEP1, XPR1, XRCC1, YBX1, YWHAQ, YWHAZ, YY1, ZC3H14, ZCWPW1, ZDHHC15, ZFHX3, ZGLP1, ZMYM3, ZNF224,
ZNF236, ZNF292, ZNF628, ZNRD2, ZSCAN1
